Organism: Homo sapiens
Source: Enrichr library Rare Diseases AutoRIF ARCHS4 Predictions
Set type: genes associated with a disease
Resource: https://amp.pharm.mssm.edu/geneshot/

Genes (200):
NOP9, RILP, MAPKAPK2, GRINA, EMILIN2, TNS3, ACO2, PPIF, ANXA11, PFKFB3, CAPNS1, CTSZ, PI4K2A, CD68, MGAT1, PPTC7, FBXW5, TLN1, SNX9, ARHGEF11, C1QA, STK40, TMEM63B, EIF4G1, DNASE1L1,
APH1A, FCGRT, SLC15A3, PACSIN2, AP1B1, DLST, OGDH, MYO18A, WI2-1896O14.1, RELB, GNS, CTDNEP1, FLVCR2, GAA, STAB1, ANPEP, ATP13A3, DCAF6, CYFIP1, CREG1, TMEM127, NFKB2, ATP2A2, USP19, SUPT6H,
SIRPA, MFN2, CCR5, ILRUN, USP12, MYO9B, SRXN1, P4HB, PLEKHO2, UPF1, STBD1, TAOK2, SLC36A1, MSC, ARHGEF2, GPT, CTSA, TPCN1, OPTN, LASP1, LHFPL2, IER3, DUSP3, C1QC, LRRC59,
ABCC1, BLTP2, NUCB1, HJV, CHMP4B, ACADVL, MOB3C, RAB20, CLPTM1, VPS37C, AKT1S1, RAB35, ICAM1, FAM120A, TICAM1, ELF4, RAB1B, TNIP1, METRNL, FLII, SZRD1, ZNF865, EPHX1, ZC3H12A, AGPAT3,
CAST, FTH1, VAC14, KIF1C, PDE4DIP, EHD1, PICALM, DNM2, TOM1, CTSB, CYP27A1, MMP19, MGAT4B, RAB7B, LDHD, USF2, SLC4A2, SEPHS2, EHBP1L1, ESRRA, NINJ1, TMBIM1, ANO6, MAFG, PSAP,
WDTC1, LILRB4, HEXB, TGOLN2, MOGS, PPP6R1, TPP1, STEAP3, RXRA, MAN2B1, TPD52L2, INSIG1, TRIM25, CERS2, IRAK1, PRKACA, NPL, GRN, OSGIN1, UNC93B1, SEC16B, PIM3, ACP2, CTSL, FYCO1,
CD163, TRIP10, LAMP1, SIGLEC1, SQSTM1, ANAPC2, SMG5, ACSM5, NFE2L1, CLUH, SRC, IL13RA1, CTSD, RAB5C, ACP5, LGMN, RAPGEF1, PACSIN3, FHOD1, ZDHHC5, RP5-966M1.6, FURIN, SBNO2, WDR1, ZNF710,
ADIPOR2, CEBPB, MAP2K3, SQOR, ARHGEF10L, PNPLA6, ALDH4A1, CLCN7, SLC43A3, FTL, SPSB1, ABCD1, OGFR, PTPN1, SELENOP, PLEKHM2, ISY1-RAB43, BCL3, PLAUR, ACSL1, B4GALT5, WDR81, SDF4, ENG, PGM1

Gene list: Adenosine monophosphate deaminase 1 deficiency
